Organism: Homo sapiens
Source: ChEA3 tissue library, muscle
Content: genes co-expressed with the factor in samples of this tissue

Co-expressed genes (300):
GARS1, ACTR3, MTMR2, DIMT1, PRRC1, ZFP69, UBLCP1, SRP72, ARPC5, CALU, STT3A, BZW1, TARS1, ACTR2, ARF4, SSR1, SLC71A2, RDH11, KDELR2, ABCE1, SEC24D, TMEM263, AMMECR1, PGM3, GNG12,
NIPA2, SEC31A, SERPINB8, LRRC59, NRAS, ERI1, CAP1, TMX3, SEC23B, MCUB, RP2, YIPF5, COPB1, ALDH1L2, EIF2S2, ACLY, TOR1A, MINPP1, IKBIP, HSPA13, SMIM15, ENTPD7, GTF2E2, FKBP14, ALDH18A1,
SEPTIN2, MGAT2, C5orf15, GOLT1B, UBP1, CAPZA1, ZMPSTE24, STX2, XRN2, TMED2, FAF2, DTD2, ADSS2, CDR2, ARFGAP3, MTHFD1L, UFM1, CMTM6, TMEM87B, TAF2, RAP1B, YWHAB, ARCN1, SLC71A1, FAM3C,
MCTS2, XPOT, CDK2AP1, MAP4K5, EVA1A, ACTL6A, PSMD5, TWF1, ITGB1, MYO1B, SNX6, SLC35B3, SEC63, FUBP3, EBNA1BP2, SQLE, GNB1, IARS1, MTPN, SLC39A6, DYNC1I2, MSN, PDIA3, CFAP97, AFAP1,
SNX7, PPIA, WWTR1, E2F3, EIF5A2, CMTM1, CMPK1, LIMA1, DPY19L1, NUS1, UBE2Z, ALG2, BCL10, KIF2A, ADAM12, DYRK3, ELOVL5, TAF1B, LDAH, SLC7A11, DCAF13, NME1, TMEM181, SEC61A1, EDEM1,
AP3B1, GOLGA5, RBBP8, EXTL2, SSR3, RALB, PTBP3, SLC39A9, NIP7, ARF6, LUZP1, QSOX2, CEP170, GLIPR1, DNAJB11, RAP1GDS1, LRP8, PARVA, LMAN1, NANP, UBE2J1, ADAM10, JRKL, KDELR3, S100A16,
GLS, CLIC1, GALNT10, CORO1C, RAD18, GLT8D1, TGOLN2, DDX21, RARS1, YWHAQ, INHBA, TCEA1, AC108463.2, ZNF222, GNG10, SLC9B2, SFT2D1, LRP12, GATAD2A, CTTNBP2NL, PPP1R18, DHX15, MYL12B, TPM4, CAPRIN1,
SS18, DSTNP1, PSMG1, ODF2, PDCD6IP, TULP3, MANEA, TMEM248, EPRS1, VCF1, ERP44, ERLIN1, SPTLC1, KIAA1549L, DUSP12, CNN3, ATP1B3, ATF6, KIAA0753, RHOA, SSB, GPX8, NAP1L5, BUB3, CCT5,
YES1, GALNT7, DEGS1, SLC7A1, TCP11L1, TUBA1C, CBX3, AC093616.4, SRPRB, SRPK2, TMED7, SOCS4, GTF2H1, BCAT1, SARS1, SPTLC2, WWC2, TMED10, GFPT1, MAML2, METTL4, TMEM39A, PHTF1, JAM3, SPOCK1,
TLCD3A, PWP1, COPG1, PSAT1, RBBP9, PGBD1, RPN2, C6orf62, ZNF300, FN1, NIFK, ORMDL1, ELOVL6, SHC1, CDC50A, FRMD6, SFXN3, RAB1A, MSMO1, ATP11C, TMEM50A, ABI1, ATP10D, AGPS, FTSJ1,
SH3GL1, SGPP1, LZTFL1, VAV2, ASAP2, RAPH1, RCN3, M6PR, TM9SF2, ARL13B, DCAF17, HMGCR, ARMCX5, RPE, RAI14, GSKIP, UTP3, AP2M1, ZMAT3, KIF3B, RALA, GORASP2, E2F7, DCLRE1B, TXNDC12,
RUVBL1, GANAB, STX12, ARFIP1, ENOPH1, PIGM, IMPDH1, CKAP4, ARF3, OSTC, JKAMP, RECQL, DHDDS, SMURF2, REXO2, OAT, SEPTIN11, SLC31A1, RBM45, ARFIP2, CYB5B, CLTC, TMCO1, PLK2, PABPC1

Transcription factor: ZFP69B (ZFP69 zinc finger protein B)
